# Apraxia

Organism: Homo sapiens
Source: Enrichr library GeDiPNet 2023
Set type: genes associated with a disease
Resource: http://gedipnet.bicnirrh.res.in/

Genes (83):
GRIN2A, GALT, KCNQ2, BBS1, ZDHHC24, ABCC8, TREX1, TIMM8A, PLA2G6, PTPN22, RNF135, XRCC4, SMPD1, HYMAI, FUS, XPA, MAPT, ZFP57, P2RX5-TAX1BP3, SLC25A15, SPG21, KCNJ11, TYROBP, STAT3, TREM2,
CD247, TARDBP, BCL11A, ZGRF1, PTEN, PACS1, CSF1R, TBP, GATAD2B, COG4, NONO, GCK, AARS2, CHCHD10, SRPX2, PLAGL1, GRN, TMEM106B, AUTS2, SPART, TAX1BP3, STAT4, TTC19, EBF3, SNX14,
SQSTM1, INS, ATP6AP2, TBK1, NPC1, RAI1, ATP1A2, PRNP, UBE3A, GPAA1, IL2RA, NKX2-1, CHD3, PSEN1, NHLRC1, FOXP1, ANKRD55, BRSK2, PTPN2, PDX1, SLC2A1, KDM6B, VCP, FOXP2, CHD1,
CHMP2B, MECP2, C9orf72, FOXG1, TRAPPC11, STUB1, EPM2A, IL2RB
